Organism: Homo sapiens
Source: ChEA3, ARCHS4 co-expression library
Content: the 300 genes whose expression follows the factor's most closely across public RNA-seq samples

Co-expressed genes (300):
SLC45A3, KLK2, KLK4, TMPRSS2, STEAP2, ACP3, KLK3, AR, TRPM8, PRAC1, SPON2, HOMER2, FOXA1, HOXB13, SORD, FOLH1, CHRNA2, LMAN1L, ANO7, SIM2, PMEPA1, ABCC4, TRGV9, SLC30A4, AMD1,
ACACA, EHF, NCAPD3, TTC6, OR51E2, GRHL2, TBX3, ABHD2, SPDEF, CWH43, STEAP1, RPL7P16, NETO1, POTEI, ARFGEF3, TRGC1, NEDD4L, TGM4, CREB3L4, RDH11, PLPP1, AMACR, PRUNE2, OR51C1, NFIX,
SEMG1, SORD2P, ELK4, ARHGAP6, BLTP3A, CRISP3, TDRD1, POTEG, SEMG2, ERG, LYPD4, EPN3, NAALADL2, RPSAP48, FBXL17, PDE9A, HMGN2P46, CPNE4, HS3ST1, SLC60A2P1, ARHGEF26, SPATA4, CASZ1, ERGIC1, NEFH,
MARVELD2, LRRC26, ACSL3, ZNF688, PDLIM5, RAB12, MME, OR52Y1P, ARHGEF38, CANT1, CDK19, PRAC2, NDRG1, POTEH, CHPT1, SHOX, ZNF414, CLDN8, ZBTB10, MYO6, GDPGP1, MAOA, NBEAP1, LIPH, MSMB,
TPD52, BTBD7P1, CACNA1D, HMGN1P14, LPIN3, DMXL1, MLPH, CYP4F30P, RASSF3, TRPM4, GOLM1, NOG, AIDA, OR51E1, LPAR3, RPS6KA6, DOP1B, BPNT1, TM7SF2, HTATSF1P1, NTNG1, KLLN, SLC9A2, PLEKHA3, MARK2,
IRF2BPL, ZNF385B, HEPACAM, MBOAT2, TRPV6, VRK3, CNNM2, APOOL, HOXA13, TPM3P9, ATAD3C, VDAC1P8, NEUROD2, RERE, PLD5, KCNJ2, IGHVII-74-1, ZNF761, SPTBN2, NFIC, ARHGEF37, RNF122, RBM47, ENTPD5, MIA3,
MIX23, MESP1, ENDOD1, SLITRK5, SHROOM3, SYT7, SH3RF1, BCDIN3D, RNF168, FASN, PCDHB1, GOLGA2P7, SULT1A1, PDE11A, RBM22P2, NABP1, USP54, COBLL1, CEP43, FAM124A, FGFRL1, BROX, PDGFA, DNASE1, ZNG1C,
CPLX3, FAM174B, CPSF1P1, SLC22A3, PPP3CA, TXLNGY, SPATA20, KCNJ3, LRRC37A, DHRS7, SMKR1, NEK8, MPC2, GPR35, TNFSF13B, PAQR7, SLC44A4, MTHFD2P1, RPS3AP46, DEGS1, PIAS2, BMPR1B, MIXL1, MTARC1, AFMID,
AZGP1, KCNN2, LPP, SPATA17, SCML2P1, WWC1, GOLGA6L2, BCAM, STK39, GTF2H2, PAK4, ARHGEF10, HID1, ZNF652, MAVS, NDUFV3, SETD7, SLC38A11, CAB39L, SLC35E1, MORC2, NUMA1, EMX2, MTCYBP18, SLC25A45,
PLA2G4F, DCUN1D3, PLEKHH1, ZNF615, ICA1, FKBP5, MYADML, ZNF320, RPL22L1, IQANK1, PRKD1, DNASE2B, BRAT1, LPAR4, TMEFF2, TENM1, GOLGA6L7, REPS2, FAM184B, NUPR1, ECHDC2, FAAH, GPR137, PTPN3, POTEM,
PNPLA7, PLA1A, ZBTB20, ESRP2, PITX1, NPIPB4, PGBD4, LIN52, DUXAP9, GATA2, KIAA1217, LIMCH1, BTN3A2, PCNX2, GK5, AMFR, TJP1, SLITRK4, STEAP4, DNAJC4, SCLY, KLK15, MAGEA2, GPRIN2, SLC25A48,
ZNF333, CYB561, HNRNPA1P54, WNK2, MCCC2, LRTM1, GPR85, SMCP, TSSK2, HOXC6, GUCY1A1, PDZD7, ZNF302, CDKL1, MAST4, MAGEA2B, ZNF578, GOLGA6L22, PARD6B, SPATA3, HLCS, SYNE4, RHOXF2B, ZNG1E, DAW1

Transcription factor: NKX31
